Organism: Rattus norvegicus
Source: SMPDB, Enrichment Map gene sets
Note: members projected from human orthologs

Genes (10):
- Akr1c1 (aldo-keto reductase family 1, member C1)
- Akr1d1 (aldo-keto reductase family 1, member D1)
- Cyp11a1 (cytochrome P450, family 11, subfamily a, polypeptide 1)
- Cyp11b2 (cytochrome P450, family 11, subfamily b, polypeptide 2)
- Cyp11b3 (cytochrome P450, family 11, subfamily b, polypeptide 3)
- Cyp17a1 (cytochrome P450, family 17, subfamily a, polypeptide 1)
- Cyp21a1 (cytochrome P450, family 21, subfamily a, polypeptide 1)
- Hsd11b1 (hydroxysteroid 11-beta dehydrogenase 1)
- Hsd11b2 (hydroxysteroid 11-beta dehydrogenase 2)
- Hsd3b1 (hydroxy-delta-5-steroid dehydrogenase, 3 beta- and steroid delta-isomerase 1)

Pathway: Steroidogenesis
Identifier: SMP0000130
